GOBP_REGULATION_OF_PROTEIN_TYROSINE_KINASE_ACTIVITY
Homo sapiens, MSigDB 2026.2.Hs, GO biological process

regulation of protein tyrosine kinase activity

Exact source: GO:0061097

Members (21):
CASS4 NEDD9 CHMP6 SOCS5 VPS25 ERRFI1 ZGPAT TSG101 SNX6 RAP2C PTK6 DOK7 UNC119 RAP2B CSF1R GPRC5A SRCIN1 SOCS4 ZFYVE28 ABI1 LILRA5
